Gene list: LINC00507+ GLRA3+ Layer 2 Glutamatergic Neuron CL0000679
Species: Homo sapiens
Database: Enrichr library Azimuth Cell Types 2021
Set type: marker genes of a cell type
Resource: https://azimuth.hubmapconsortium.org/

Genes (10):
DGKB, LINC00507, DMD, ENC1, KIAA1217, LRRTM4, MAN1A1, GLRA3, SLIT3, LINC01378
